Organism: Homo sapiens
Source: Harmonizome dataset Rummagene Transcription Factor Associations 2026
Set type: transcription factor
Association: gene-transcription factor associations from automated text-mining of biomedical literature
Measurement: association by text-mining

Genes (60):
ABI3 ADAMTS10 AGAP2 AIFM2 ANOS1 AP1S1 APOBEC3F ATXN10 BCAP29 BDNF BDP1 CARD10 CASZ1 CCDC71 CCNY CFAP410 CYP51A1 DDI2 FFAR4 GLIPR2 GPR108 GPRIN3 GSTA4 HERC5 IGSF3
KLHL29 KMT2A LRRC41 MAGIX MAP3K8 MDC1 MOSPD2 MXRA8 NMI NSD3 NSUN5 PLAU PRKCE PRKD1 RTN1 S1PR1 SCNN1G SEMA5A STIM1 TACC1 TENT4B TFB2M TIMM22 TIMM50 TJAP1
TMCO4 TRAPPC13 TTPA USF2 VPS18 XYLT2 ZBTB44 ZFAND3 ZNF223 ZNF786

Gene list: PMC12486367-Supplementary_Data2.pdf-293-ZNF213_ZNF213
Study: PMC12486367
